Organism: Homo sapiens
Source: Harmonizome dataset HPO Gene-Disease Associations
Set type: phenotype
Association: gene-phenotype associations by mapping disease genes to disease phenotypes
Measurement: association by data aggregation

Genes (121):
ACTG2 ADAMTSL2 ANTXR2 ARID1B ASXL1 BCOR BCR BPNT2 CANT1 CCBE1 CCN6 CDC6 CDT1 CHRNA1 CHRND CHRNG CHST3 CLCF1 COL11A1 COL11A2 COL12A1 COL17A1 COL6A1 COL6A2 COL6A3
CRKL CRLF1 CTDP1 DHODH DLL3 DOK7 EFNB1 EMG1 ERCC1 ERCC2 ERCC5 ERCC6 EZH2 FAT4 FBN1 FBN2 FERMT1 FGD1 FGFR2 FGFR3 FLNA GABRD GDF5 GJA1 GPC3
GPC4 HES7 HOXD13 IGHMBP2 IKBKG ITGB4 KAT6B KCNAB2 KDM5C L1CAM LAMA3 LAMB3 LAMC2 LFNG LIFR LMBR1 LMNA MAFB MAPK1 MBTPS2 MED12 MEGF10 MESP2 MYBPC1 MYH3
NAA10 NLRP3 NOD2 NOG NSD1 OCRL ORC1 ORC4 ORC6 PAX3 PIEZO2 PORCN PRDM16 PRG4 PSMB8 RAPSN ROR2 RUNX2 SCARF2 SETBP1 SH3PXD2B SHH SKI SLC16A2 SLC26A2
SLC35A3 SLC39A13 SMOC1 SRCAP TBX3 TCTN3 TGFBR1 TGFBR2 TMEM70 TNNI2 TNNT3 TPM2 TRPS1 TRPV4 TUBB3 UBA1 UPF3B WNT5A XYLT1 ZDHHC9 ZMPSTE24

Gene list: camptodactyly of finger
The distal interphalangeal joint and/or the proximal interphalangeal joint of the fingers cannot be extended to 180 degrees by either active or passive extension. (Human Phenotype Ontology, HP_0100490)
Link: http://compbio.charite.de/hpoweb/showterm?id=HP:0100490
